Organism: Homo sapiens
Source: Gene Ontology annotations
Aspect: cellular component
Evidence codes: IDA direct assay; IEA electronic annotation

Genes annotated directly (2):
- PSMC5: part of, IEA
- UBQLN4 (ubiquilin 4): colocalizes with, IDA PMID:15280365

GO term: nuclear proteasome complex
A proteasome found in the nucleus of a cell.
Identifier: GO:0031595
Parent terms: is a proteasome complex; is a nuclear protein-containing complex; part of nuclear lumen
